Organism: Gallus gallus
Source: miEAA, miRBase Seed family mature

microRNAs (4):
- gga-miR-12211-5p
- gga-miR-302b-3p
- gga-miR-302c-3p
- gga-miR-302d

microRNA set: AAGUGCU
